Transcription factor: Mapk1 (mitogen-activated protein kinase 1)
Species: Mus musculus
Database: TFLink, small- and large-scale evidence

Targets (1):
Egr1
